Organism: Nakaseomyces glabratus CBS 138
Source: Gene Ontology annotations
Aspect: molecular function
Evidence codes: IEA electronic annotation

Genes annotated directly (2):
- CHD1 (chromatin-remodeling ATPase CHD1): enables, IEA
- ISW2 (DNA translocase): enables, IEA

GO term: nucleosome binding
Binding to a nucleosome, a complex comprised of DNA wound around a multisubunit core and associated proteins, which forms the primary packing unit of DNA into higher order structures.
Identifier: GO:0031491
Parent terms: is a chromatin binding; is a protein-containing complex binding
